VRK serine/threonine kinase family (VRK)
Homo sapiens, HGNC gene groups

References: PMID:12471243, PMID:14645249.

Identifier: HGNC group 3777
Parent terms: subgroup of Casein kinase 1 and related kinase families

Members (3):
- VRK1 (VRK serine/threonine kinase 1)
- VRK3 (VRK serine/threonine kinase 3)
- VRK2 (VRK serine/threonine kinase 2)
